dorsal aorta
Homo sapiens, Harmonizome dataset TISSUES Text-mining Tissue Protein Expression Evidence Scores

The artery in vertebrate embryos that transports blood from the aortic arches to the trunk and limbs. In adult fish it is a major artery that carries oxygenated blood from the efferent branchial arteries to branches that supply the body organ. In adult tetrapods it arises from the systemic arch. (BRENDA Tissue and Enzyme Source Ontology, BTO_0004673)

Set type: tissue
Association: protein-tissue associations from automated text-mining of biomedical literature
Measurement: association by text-mining

Genes (145):
- RUNX1 (RUNX family transcription factor 1)
- EMCN (endomucin)
- GATA2 (GATA binding protein 2)
- SOX18 (SRY-box transcription factor 18)
- NOTCH1 (notch receptor 1)
- LMO2 (LIM domain only 2)
- PINX1 (PIN2 (TERF1) interacting telomerase inhibitor 1)
- VEGFA (vascular endothelial growth factor A)
- HEY2 (hes related family bHLH transcription factor with YRPW motif 2)
- EFNB2 (ephrin B2)
- ST20 (suppressor of tumorigenicity 20)
- NUS1 (NUS1 dehydrodolichyl diphosphate synthase subunit)
- AHCTF1 (AT-hook containing transcription factor 1)
- FOXRED1 (FAD dependent oxidoreductase domain containing 1)
- MEIS1 (Meis homeobox 1)
- NRP1 (neuropilin 1)
- GFI1B (growth factor independent 1B transcriptional repressor)
- SH3GL3 (SH3 domain containing GRB2 like 3, endophilin A3)
- BMP4 (bone morphogenetic protein 4)
- DLL4 (delta like canonical Notch ligand 4)
- SRF (serum response factor)
- FLT4 (fms related receptor tyrosine kinase 4)
- NRP2 (neuropilin 2)
- SHH (sonic hedgehog signaling molecule)
- SAE1 (SUMO1 activating enzyme subunit 1)
- HOXA3 (homeobox A3)
- AMOTL1 (angiomotin like 1)
- EPHB4 (EPH receptor B4)
- ASCL1 (achaete-scute family bHLH transcription factor 1)
- PSMA7 (proteasome 20S subunit alpha 7)
- ACSM2A (acyl-CoA synthetase medium chain family member 2A)
- HAUS3 (HAUS augmin like complex subunit 3)
- CDH5 (cadherin 5)
- MEOX1 (mesenchyme homeobox 1)
- NPPA (natriuretic peptide A)
- CD34 (CD34 molecule)
- PLXNA2 (plexin A2)
- NR2F2 (nuclear receptor subfamily 2 group F member 2)
- PLXNB2 (plexin B2)
- THBS3 (thrombospondin 3)
- ETV6 (ETS variant transcription factor 6)
- AEBP1 (AE binding protein 1)
- LPAR4 (lysophosphatidic acid receptor 4)
- QRSL1 (glutaminyl-tRNA amidotransferase subunit QRSL1)
- NKX2-5 (NK2 homeobox 5)
- FAM120A (family with sequence similarity 120 member A)
- ELF4 (E74 like ETS transcription factor 4)
- SEMA3A (semaphorin 3A)
- CDK2AP1 (cyclin dependent kinase 2 associated protein 1)
- AKAP5 (A-kinase anchoring protein 5)
- PDCL2 (phosducin like 2)
- SEMA3E (semaphorin 3E)
- FOXD2 (forkhead box D2)
- AMOT (angiomotin)
- GLB1 (galactosidase beta 1)
- CHRD (chordin)
- TBX20 (T-box transcription factor 20)
- FN1 (fibronectin 1)
- SOX17 (SRY-box transcription factor 17)
- ADAM19 (ADAM metallopeptidase domain 19)
- CBFA2T3 (CBFA2/RUNX1 partner transcriptional co-repressor 3)
- TGFB2 (transforming growth factor beta 2)
- TAFAZZIN (tafazzin, phospholipid-lysophospholipid transacylase)
- SPON1 (spondin 1)
- CD164 (CD164 molecule)
- MYOCD (myocardin)
- COL5A1 (collagen type V alpha 1 chain)
- FLT1 (fms related receptor tyrosine kinase 1)
- PLXND1 (plexin D1)
- TIE1 (tyrosine kinase with immunoglobulin like and EGF like domains 1)
- SOX8 (SRY-box transcription factor 8)
- EGFL7 (EGF like domain multiple 7)
- ANGPTL3 (angiopoietin like 3)
- DCN (decorin)
- RUNX3 (RUNX family transcription factor 3)
- MYL1 (myosin light chain 1)
- NOG (noggin)
- ROBO4 (roundabout guidance receptor 4)
- METAP2 (methionyl aminopeptidase 2)
- PROX1 (prospero homeobox 1)
- CNTN6 (contactin 6)
- LFNG (LFNG O-fucosylpeptide 3-beta-N-acetylglucosaminyltransferase)
- GIPC1 (GIPC PDZ domain containing family member 1)
- MAP3K7 (mitogen-activated protein kinase kinase kinase 7)
- SULF1 (sulfatase 1)
- RBPJ (recombination signal binding protein for immunoglobulin kappa J region)
- ITGA2B (integrin subunit alpha 2b)
- PLXNA1 (plexin A1)
- PODXL (podocalyxin like)
- IGHV1-2 (immunoglobulin heavy variable 1-2)
- CD248 (CD248 molecule)
- TAGLN (transgelin)
- B3GAT1 (beta-1,3-glucuronyltransferase 1)
- CRABP1 (cellular retinoic acid binding protein 1)
- ELL (elongation factor for RNA polymerase II)
- ACTC1 (actin alpha cardiac muscle 1)
- EPAS1 (endothelial PAS domain protein 1)
- PAX3 (paired box 3)
- NRG1 (neuregulin 1)
- SLC25A20 (solute carrier family 25 member 20)
- ITGB1 (integrin subunit beta 1)
- TERF2 (telomeric repeat binding factor 2)
- CXCL12 (C-X-C motif chemokine ligand 12)
- VEGFD (vascular endothelial growth factor D)
- TNC (tenascin C)
- RECK (reversion inducing cysteine rich protein with kazal motifs)
- ARTN (artemin)
- SEMA3F (semaphorin 3F)
- KLF6 (KLF transcription factor 6)
- PCSK6 (proprotein convertase subtilisin/kexin type 6)
- EFNA1 (ephrin A1)
- PRLH (prolactin releasing hormone)
- RAG1 (recombination activating 1)
- ANGPT2 (angiopoietin 2)
- NPS (neuropeptide S)
- PDGFC (platelet derived growth factor C)
- EDN1 (endothelin 1)
- ALCAM (activated leukocyte cell adhesion molecule)
- WNT7A (Wnt family member 7A)
- GFI1 (growth factor independent 1 transcriptional repressor)
- ST14 (ST14 transmembrane serine protease matriptase)
- TRPC5 (transient receptor potential cation channel subfamily C member 5)
- FBN2 (fibrillin 2)
- ACVRL1 (activin A receptor like type 1)
- ARNT (aryl hydrocarbon receptor nuclear translocator)
- GATA3 (GATA binding protein 3)
- NGB (neuroglobin)
- ANGPT1 (angiopoietin 1)
- HEY1 (hes related family bHLH transcription factor with YRPW motif 1)
- FEN1 (flap structure-specific endonuclease 1)
- F11R (F11 receptor)
- SMAD4 (SMAD family member 4)
- TXNL4B (thioredoxin like 4B)
- GJA1 (gap junction protein alpha 1)
- REN (renin)
- TBK1 (TANK binding kinase 1)
- BMP2 (bone morphogenetic protein 2)
- TBX5 (T-box transcription factor 5)
- BMP7 (bone morphogenetic protein 7)
- CALCRL (calcitonin receptor like receptor)
- ENPP2 (ectonucleotide pyrophosphatase/phosphodiesterase 2)
- TGFB1 (transforming growth factor beta 1)
- APLNR (apelin receptor)
- VEGFB (vascular endothelial growth factor B)
- MPZ (myelin protein zero)
